GO term: regulation of matrix metallopeptidase secretion
Species: Homo sapiens
Database: Gene Ontology annotations
Description: Any process that modulates the frequency, rate or extent of matrix metallopeptidase secretion.
Identifier: GO:1904464
Synonyms: regulation of MMP secretion
Parent terms: is a regulation of protein secretion
Regulates: regulates matrix metallopeptidase secretion
Child terms with annotated genes: negative regulation of matrix metallopeptidase secretion (8); positive regulation of matrix metallopeptidase secretion (3)
Aspect: biological process
Evidence codes: ISS sequence or structural similarity

Genes annotated directly (1):
- SLC12A2 (solute carrier family 12 member 2): acts upstream of or within, ISS (occurs in neuron; part of response to wounding; occurs in brain; occurs in astrocyte; part of response to wounding)

Further genes annotated to more specific terms (11):
- BSG (basigin (Ok blood group))
- CD200 (CD200 molecule)
- IDH2 (isocitrate dehydrogenase (NADP(+)) 2)
- MIR146A (microRNA 146a)
- MIR199A1 (microRNA 199a-1)
- MIR19A (microRNA 19a)
- MIR19B1 (microRNA 19b-1)
- MIR29B1 (microRNA 29b-1)
- MIR766 (microRNA 766)
- TLR2 (toll like receptor 2)
- TLR4 (toll like receptor 4)
